Placental mesenchymal dysplasia
Homo sapiens, Human Phenotype Ontology gene annotations

Placental mesenchymal dysplasia is a rare anomaly characterized by placentomegaly, dilatation of chorionic vessels and hydropic stem villi with cistern-like formation. It is often clinically mistaken for a partial hydatidiform mole but there is no trophoblastic proliferation. P57 immunohistochemical expression is discordant, showing a normal positive expression in the cytotrophoblastic cells, and loss of expression in the stromal cells.

Identifier: HP:0032165
Parent terms: is a Abnormal placenta morphology

Genes with this phenotype in their diseases (5):
- CDKN1C (cyclin dependent kinase inhibitor 1C): Beckwith-Wiedemann syndrome (OMIM:130650)
- GeneID:105259599: Beckwith-Wiedemann syndrome (OMIM:130650)
- IGF2 (insulin like growth factor 2): Beckwith-Wiedemann syndrome (OMIM:130650)
- KCNQ1 (potassium voltage-gated channel subfamily Q member 1): Beckwith-Wiedemann syndrome (OMIM:130650)
- KCNQ1OT1 (KCNQ1 opposite strand/antisense transcript 1): Beckwith-Wiedemann syndrome (OMIM:130650)
